GO term: tetrahydrofolate interconversion
Species: Pseudomonas aeruginosa PAO1
Database: Gene Ontology annotations
Description: The chemical reactions and pathways by which one-carbon (C1) units are transferred between tetrahydrofolate molecules, to synthesize other tetrahydrofolate molecules.
Identifier: GO:0035999
Synonyms: folate cycle; folate transformations
Parent terms: is a one-carbon metabolic process; is a tetrahydrofolate biosynthetic process
Aspect: biological process
Evidence codes: IBA biological aspect of ancestor; IEA electronic annotation

Genes annotated directly (6):
- folD (bifunctional 5,10-methylene-tetrahydrofolate dehydrogenase/ 5,10-methylene-tetrahydrofolate cyclohydrolase): involved in, IBA; IEA
- glyA1 (serine hydroxymethyltransferase): involved in, IEA
- glyA2 (serine hydroxymethyltransferase): involved in, IEA
- glyA3 (serine hydroxymethyltransferase): involved in, IEA
- metF (5,10-methylenetetrahydrofolate reductase): involved in, IBA; IEA
- PA5228 (5-formyltetrahydrofolate cyclo-ligase): involved in, IBA
